Intrauterine infection
Homo sapiens, DisGeNET, all sources

UMLS: C1112157
Class: Disease or Syndrome

Score below 0.1, mostly text-mined (30):
IL6 CXCL8 ADM ALOX5 CISH GPT HLA-C HLA-DRB1 HMGB1 ICAM1 IFNG IL4 IL10 LGALS1 LGALS3 LRP1 LTA LTB OXTR PDCD1 PMAIP1 SFTPC TNF UBE2L3 CALCRL
CXCL13 GAL PCDH12 RSAD2 MIR182
